# Blind Uterus (MP:0009084)

Organism: Mus musculus
Source: Enrichr library KOMP2 Mouse Phenotypes 2022
Set type: genes associated with a phenotype
Resource: https://www.mousephenotype.org/

Genes (22):
Sstr2 Col27a1 Cdcp2 Kat8 Tnfrsf11b Kif9 Chmp2b Stag1 Ccr8 Vldlr Ptp4a3 Arhgap28 Rbm20 Pole2 Odf2l Mxd3 Grik3 Nlrx1 Lmod3 Clasp1 Gpatch3 Ccn3
